Organism: Candidozyma auris
Source: Gene Ontology annotations
Aspect: molecular function
Evidence codes: IEA electronic annotation

Genes annotated directly (2):
- B9J08_005580: enables, IEA
- CJI97_003276: enables, IEA

GO term: methylmalonate-semialdehyde dehydrogenase (acylating, NAD+) activity
Catalysis of the reaction: 2-methyl-3-oxopropanoate + CoA + NAD+ = propanoyl-CoA + hydrogencarbonate + NADH + H+. Can also use malonate (3-oxopropanoate) as a substrate. The reaction occurs in two steps with the decarboxylation process preceding CoA-binding. Bicarbonate rather than CO2 is released as a final product.
Identifier: GO:0004491
Parent terms: is a oxidoreductase activity, acting on the aldehyde or oxo group of donors, NAD or NADP as acceptor
